Organism: Homo sapiens
Source: miEAA, miRPathDB Reactome mature

microRNAs (1):
hsa-miR-34a-5p

microRNA set: GABA synthesis release reuptake and degradation
